# presynaptic active zone (GO:0048786)

Organism: Mus musculus
Source: miEAA, GO Annotations indirect mature

microRNAs (90):
- mmu-miR-30e-5p
- mmu-miR-343
- mmu-miR-181a-5p
- mmu-miR-329-3p
- mmu-miR-190a-5p
- mmu-miR-374b-5p
- mmu-miR-362-3p
- mmu-miR-466e-3p
- mmu-miR-546
- mmu-miR-5119
- mmu-miR-410-3p
- mmu-miR-324-3p
- mmu-miR-16-5p
- mmu-miR-362-5p
- mmu-miR-149-5p
- mmu-miR-669f-3p
- mmu-miR-451a
- mmu-miR-9-5p
- mmu-miR-466n-3p
- mmu-miR-301b-3p
- mmu-miR-335-3p
- mmu-miR-669m-3p
- mmu-miR-344e-3p
- mmu-miR-20a-5p
- mmu-miR-467g
- mmu-miR-466m-3p
- mmu-miR-377-3p
- mmu-miR-1192
- mmu-miR-466p-3p
- mmu-miR-1199-5p
- mmu-miR-743a-3p
- mmu-miR-24-3p
- mmu-miR-466i-3p
- mmu-miR-106a-5p
- mmu-miR-466d-3p
- mmu-miR-466l-5p
- mmu-miR-223-3p
- mmu-miR-466f-3p
- mmu-miR-466h-3p
- mmu-miR-1198-5p
- mmu-miR-26a-5p
- mmu-let-7b-5p
- mmu-miR-141-3p
- mmu-miR-466n-5p
- mmu-miR-466o-3p
- mmu-miR-3473c
- mmu-miR-297b-3p
- mmu-miR-1306-5p
- mmu-miR-541-5p
- mmu-miR-467f
- mmu-miR-101b-3p
- mmu-miR-1264-3p
- mmu-miR-33-5p
- mmu-miR-3089-5p
- mmu-miR-200b-3p
- mmu-miR-495-3p
- mmu-miR-1958
- mmu-miR-344d-3p
- mmu-miR-297a-5p
- mmu-miR-758-3p
- mmu-miR-15a-5p
- mmu-miR-144-3p
- mmu-miR-1b-5p
- mmu-miR-466b-3p
- mmu-miR-342-3p
- mmu-miR-323-3p
- mmu-miR-340-5p
- mmu-miR-466c-3p
- mmu-miR-425-5p
- mmu-miR-466a-3p
- mmu-miR-1195
- mmu-miR-204-5p
- mmu-miR-7b-5p
- mmu-miR-466k
- mmu-miR-375-3p
- mmu-miR-17-5p
- mmu-miR-129-5p
- mmu-miR-19b-3p
- mmu-miR-543-3p
- mmu-miR-3961
- mmu-miR-135a-5p
- mmu-miR-200a-3p
- mmu-miR-466i-5p
- mmu-miR-101a-3p
- mmu-miR-218-5p
- mmu-miR-124-5p
- mmu-miR-376c-3p
- mmu-miR-743b-3p
- mmu-miR-466d-5p
- mmu-miR-369-3p
